glutamate receptor activity
Homo sapiens, Gene Ontology annotations

Combining with glutamate and transmitting the signal from one side of the membrane to the other to initiate a change in cell activity.

Identifier: GO:0008066
Parent terms: is a transmembrane signaling receptor activity
Child terms with annotated genes: glutamate-gated receptor activity (18); G protein-coupled glutamate receptor activity (9)
Aspect: molecular function
Evidence codes: IBA biological aspect of ancestor; IDA direct assay; IEA electronic annotation; IMP mutant phenotype; TAS traceable author statement

Genes annotated directly (13):
- GRIN3A (glutamate ionotropic receptor NMDA type subunit 3A): enables, IBA
- GRID2 (glutamate ionotropic receptor delta type subunit 2): enables, TAS PMID:9465309
- GRM7 (glutamate metabotropic receptor 7): enables, IDA PMID:9473604; IEA
- GRIN3B (glutamate ionotropic receptor NMDA type subunit 3B): enables, IBA
- GRM5 (glutamate metabotropic receptor 5): enables, IDA PMID:7908515; IEA
- GRM3 (glutamate metabotropic receptor 3): enables, TAS PMID:8840013; IEA
- GRM1 (glutamate metabotropic receptor 1): enables, IDA PMID:10945991; IDA PMID:24603153; TAS PMID:7476890; IEA
- GRM6 (glutamate metabotropic receptor 6): enables, IMP PMID:23452348; TAS PMID:9215706; IEA
- GRM4 (glutamate metabotropic receptor 4): enables, IMP PMID:8738157; IMP PMID:9473604; IEA
- GRIK3 (glutamate ionotropic receptor kainate type subunit 3): enables, TAS PMID:8128318
- GRM8 (glutamate metabotropic receptor 8): enables, IMP PMID:9473604; IEA
- GRIK2 (glutamate ionotropic receptor kainate type subunit 2): enables, IEA
- GRM2 (glutamate metabotropic receptor 2): enables, IDA (part of G protein-coupled glutamate receptor signaling pathway; directly positively regulates glutamate receptor activity) PMID:37286794; IDA (part of G protein-coupled glutamate receptor signaling pathway; has input GNAI1; directly positively regulates G protein activity) PMID:37286794; TAS PMID:7620613; IEA

Further genes annotated to more specific terms (13):
- GRIA1 (glutamate ionotropic receptor AMPA type subunit 1)
- GRIA2 (glutamate ionotropic receptor AMPA type subunit 2)
- GRIA3 (glutamate ionotropic receptor AMPA type subunit 3)
- GRIA4 (glutamate ionotropic receptor AMPA type subunit 4)
- GRID1 (glutamate ionotropic receptor delta type subunit 1)
- GRIK1 (glutamate ionotropic receptor kainate type subunit 1)
- GRIK4 (glutamate ionotropic receptor kainate type subunit 4)
- GRIK5 (glutamate ionotropic receptor kainate type subunit 5)
- GRIN1 (glutamate ionotropic receptor NMDA type subunit 1)
- GRIN2A (glutamate ionotropic receptor NMDA type subunit 2A)
- GRIN2B (glutamate ionotropic receptor NMDA type subunit 2B)
- GRIN2C (glutamate ionotropic receptor NMDA type subunit 2C)
- GRIN2D (glutamate ionotropic receptor NMDA type subunit 2D)
